Organism: Homo sapiens
Source: Harmonizome dataset Reactome Pathways
Set type: pathway
Association: protein-pathway associations from curated pathways
Measurement: association by literature curation

Genes (8):
- ATM (ATM serine/threonine kinase)
- BRCA1 (BRCA1 DNA repair associated)
- H2AX (H2A.X variant histone)
- MDC1 (mediator of DNA damage checkpoint 1)
- MRE11 (MRE11 double strand break repair nuclease)
- NBN (nibrin)
- RAD50 (RAD50 double strand break repair protein)
- TP53BP1 (tumor protein p53 binding protein 1)

Set: Recruitment of repair and signaling proteins to double-strand breaks
